Organism: Homo sapiens
Source: miEAA, miRTarBase mature

microRNAs (13):
hsa-miR-1468-3p, hsa-miR-205-3p, hsa-miR-27a-3p, hsa-miR-27b-3p, hsa-miR-3120-3p, hsa-miR-3125, hsa-miR-3916, hsa-miR-4476, hsa-miR-513a-5p, hsa-miR-545-3p, hsa-miR-548p, hsa-miR-6859-5p, hsa-miR-6876-5p

microRNA set: MANEA
